Organism: Homo sapiens
Source: Harmonizome dataset CCLE Cell Line Gene Expression Profiles
Set type: cell line
Association: gene-cell line associations by differential expression of gene across cell lines
Measurement: gene expression by microarray

High expression (1008):
XIRP2, SLC9A9, NUDT16, DBIL5P, TICAM1, ADAP2, SNAI3, NUDT16L2P, RRH, AKAP14, COX7B2, ZNF174, TLNRD1, FAM174C, ERG28, SIRT6, SRA1, ADAM23, ERP29, JSRP1, RNPEPL1, KRT36, ATXN7L1, SYNE3, SLC35A5,
SAMD9L, LINC01023, SELENOT, LILRB4, NECAP2, IFI27L2, ARIH2OS, GNPTAB, BMP6, RNH1, CD58, IFI35, RNF135, PRDX5, ASIP, TMEM9B, ZBTB25, HACD4, C2orf42, RAB33A, SNN, ATP13A1, HINT2, NCK1, TNIP2,
NDUFAF1, TLR1, CD200R1, HCG22, TPO, CD28, EPCIP, SCAMP2, SLC27A5, CCNK, ADCK1, POT1, SLC25A45, CCR1, MYLIP, HPS1, ELAC1, B3GAT3, CUL1, ZBTB17, NINJ1, DAP, CDC42SE2, FLJ41757, TOR2A,
RTN4RL2, NDUFS7, FANCF, PPP1R7, TLE6, HCLS1, KY, TUSC2, SMIM12, TECPR1, ATP6V1E2, ZNF598, MR1, ST7-AS2, RUBCN, IL12RB1, CRYBB1, KCNK7, MAGEB18, KIAA0825, RASGRP4, ST20-AS1, SYCP3, DCAF11, GCC1,
NAGA, ATF6B, ZDHHC12, DIRAS1, DESI1, UFSP2, USF3, GHDC, AKAP5, SLC35A4, ATP6V0A1, LINC00304, TMEM184C, AGA, OR5V1, ATP1A1-AS1, CFAP97, FIRRM, STIMATE, PMVK, BUD23, CCND2, LY96, TCTN3, BCL7B,
CCT6B, SEC14L3, OXLD1, SIL1, GSTZ1, CDKL2, TPGS1, PPP4R1L, ZDHHC18, MAPK3, MARCHF2, TBC1D25, ADPRH, XRRA1, AVL9, FLJ25758, MAF, OR2M4, IL12B, KCNH5, DNASE2, SH3RF2, IFI27L1, YY2, BATF,
CCR5, SMIM29, ZNF276, ABI1, ZBED3, TRMO, VRK3, CDC14C, RPGRIP1, SPRYD4, FLT3LG, AP3D1, SPPL2A, MESD, BEND2, PET100, CPXCR1, SERF2, MAP3K13, LOC648987, FGD3, OPA3, ITGB7, EML1, MFSD1,
RPH3AL, CORO7, CDKN2B, ALDH16A1, GABRG1, HAVCR2, CD86, CTXN3, FEM1B, MED16, C2, OSBPL11, MIIP, LOC100506302, NRDE2, CYB561D1, SIAH2, ZNF688, TADA2B, SLC39A3, LINC00324, NFKBIB, CCT8L2, C11orf71, LOC100507501,
C6orf47, LIMD1, GPRC5D, STX17, C6orf120, LINC01547, TRIM47, SLC35F6, MSC, SENP5, TINF2, LOC400099, RNF126, TRIM25, MED8, ERC2, PEX39, CYBA, ARPC5L, TRAV23DV6, MAGEB1, NSUN3, WDR41, LDLR, GGACT,
AOC2, LOC100506388, ZKSCAN5, INSIG1, CD80, TMUB1, BCHE, C3AR1, ARPC1B, AGTRAP, RNASE6, CBR3, SDHAF2, EPC1, MAGEB3, KLHL12, HHLA2, MAGI2, TAGAP, HLA-DRB6, CEP63, PRDM4, STK40, PRR34, DNAH17,
C19orf73, HIVEP1, TMC1, CRACDL, ZNF252P, SAP30L, CAGE1, LSM10, RNF220, TYMP, RIMS3, TCN2, LMNTD2, ORMDL3, CCDC97, CNPPD1, CASP9, SYMPK, PLEKHO2, ARID5A, PPCDC, PP12613, ZFAT, FTCDNL1, IRF5,
KCNA2, CYP21A2, FMNL1, NR1D1, GLB1, CHMP4A, GIMAP8, RSPO2, SLC24A4, GRIK1-AS2, EPHA5, OSTF1, DCAF4L1, APBA1, POGLUT1, BLVRA, EXOSC1, IRF7, EXOC8, TRIM21, CHD2, LGMN, ARHGAP31, SPZ1, CLECL1,
UBALD2, CCDC159, CASP3, ABLIM1, IGLV3-10, JAZF1, PAK2, AVEN, OR7C1, AKAP3, RAP2B, ANKMY1, OR5AK4P, GNG7, EEIG2, SMOX, YJU2, AKIP1, MTUS2, NUDT9, SPTBN5, MPI, GPATCH11, IL4, CCR3,
ATRNL1, BCL2, TIGIT, MACIR, P2RX7, OAS2, CAPN6, FEM1A, CLEC4C, LOC100289495, IGKV1D-8, LINC00320, RPP25, PLK3, CDV3, COX7A2L, LOC100289361, LOC100130705, IL2RG, C22orf46P, MTMR12, IL10RB, TRAV12-1, ALG1, TENT5C,
CCS, CORO1C, DNAJC30, TEX264, REG3G, PPP2R5B, RRP12, URB1-DT, MUS81, SCAMP4, LHCGR, CDIP1, TOLLIP, ACSF3, PTEN, KLF16, STBD1, HIF1AN, CD38, ALDH1L2, ABHD14A, LOC100507564, ZNF140, IDH1-AS1, IGF1,
IZUMO4, DDX53, FSIP2, LMOD3, PPP2R1B, TBC1D9, MYH15, LOC643201, LOC100507634, ANKRD39, ZBP1, CDC14B, ABCF2, RAPSN, ARL6IP5, PRSS55, WDR11, ADAMTS20, NRL, ISG15, FAM209A, SMAD1, OGFOD2, CYP4V2, LOC731424,
RFXANK, ITIH4, CYP20A1, SESN2, APBA3, MRGPRX1, MTMR14, LINC00852, CAMK4, ZBTB7C, RAD51D, GPRIN3, NADK, GNAI2, PRADC1, PIP4K2A, PCYT2, KIF21B, DEFB119, PCK2, PGAP2, COBLL1, TADA3, SLC13A1, RELB,
WDR6, HDDC3, ALG14, ARSG, COMMD1, SLC41A2, GPR108, BORCS5, FLJ37035, OXSM, CTH, RASGEF1B, ZNF319, RASAL3, DNAJC13, CYTH1, RNF130, LINC00305, CASP12, CC2D2B, FIBP, BTBD2, ARSA, SHKBP1, SMAP2,
TES, BEND6, OGDH, PPM1L, SWSAP1, QTMAN, LYN, NUDT2, PEPD, SETX, ZNF783, LOC100507670, HSD11B1, MORC2-AS1, LAMP5, SERPINC1, MAGEB6, KCNA3, SMIM19, RAB9BP1, L3MBTL4, REEP4, PMS2P1, CREG1, ZFYVE1,
LRRC8C-DT, PTPN18, ZC2HC1B, RPN1, METTL14, ADD1, TNFRSF1B, TAP1, RAPGEF1, FAAP20, DHX58, NCLN, RABGGTA, C6orf52, ETFBKMT, CYP46A1, PLCL2, CHCHD5, CFAP70, GRIK1-AS1, ZC3H12A, FAM53B, TREML4, VTI1A, ZBTB22,
ENO1-AS1, ANKRD13C-DT, ALG3, LAMB2P1, WARS1, EFCAB12, ZNF558, NEU1, SPHK2, PCYOX1L, PSTK, PATE2, TLR4, LTB4R2, PTPRJ, MRPL54, LAP3, GRIK2, PDE8B, CORO1A, TBX20, SGSH, WBP1L, TTC29, ELK4,
TRRAP, RHOG, POPDC2, ENTPD1, LOC339803, CRYGB, LIME1, HYAL3, SEC16B, HLA-E, CCDC88B, ODF1, MIOS, PLAGL2, ST6GALNAC4, TENT5D, FBXO33, IFNAR2, CYP2R1, STX11, USP36, ZNF879, SFXN2, SEC61A1, ZNF215,
DGLUCY, ATP6V1F, ZNF775, GPATCH3, DCTN5, R3HDM4, RNF187, SLC22A23, RPPH1, SLCO2B1, OR1C1, MS4A7, PRDM5, ABHD12, BET1L, FAM90A1, IL5RA, PYM1, CCDC57, RAB30, SRF, WASF2, RABIF, ABCF3, FOXN3,
KMT5A, CD5L, PARP10, SSNA1, GEMIN8, DELEC1, STIM1, TRIM8, NIPAL2, MAGEC1, QRICH2, PRLHR, CTBP1-DT, ARF6, NOTCH2, GPR18, TMCO2, CCDC191, WT1, CCR7, CXCR5, NDUFB8, VPS39, FSTL5, PCDHGC4,
APLF, CIMAP1C, PEBP1, FAM221B, TAS2R8, IL2RA, FMO3, SENP8, ANKEF1, LMAN2, PLAAT2, ZFAND2B, RASSF5, MTF1, ABRA, RUNX3, ICAM2, ERC2-IT1, ZNF862, ZP4, WDR25, SYCE3, TRAV36DV7, TSEN15, LOC100130872,
RGS14, RUFY1, PGPEP1, GVINP1, LAMTOR4, CTSO, TTC22, VAMP4, SLC10A3, CNBD2, RAB24, MGAT2, CYBC1, GMNC, HCK, ZNF263, ICAM3, WASHC3, SLC9C2, KIR2DL1, ZNF90, RHBDD1, TSHR, ALKBH3, CEBPG,
AASS, STS, ADAT3, SPG11, SLC24A1, HEATR5B, TSGA10, MVK, WDR1, YIPF1, IFIT5, NGLY1, WBP2NL, RETREG2, KXD1, MYLK2, TAF5L, DR1, FLJ39080, LMBRD2, SMARCA2, ETFDH, ZBTB26, SUB1, DKFZp434L192,
CCL13, ADAM2, SLC25A20, MS4A4A, LOC401324, ESYT1, FLVCR1-DT, KLHL6, FABP6, LHFPL1, NUDT18, CSNK1G2, RNF113A, ENPP6, YIF1B, ATP5F1D, WBP2, RYR2, CCDC71L, RGS22, CCL4, GUSBP11, ASPSCR1, HARBI1, PKN1,
ACTL10, TIGD2, AARSD1, BRD10, SLC7A1, ERGIC1, ACOT6, G6PC1, HCRTR2, SPCS1, PLEKHJ1, MX1, TTPAL, SLC38A10, LOC100130691, MCF2, OXNAD1, ISG20, GALR2, NRROS, ZIM3, RASSF4, NLRP12, SLC6A9, SRCAP,
ACOT12, ART5, AKAIN1, RNF31, ZNF501, USP38, TATDN3, PTPRO, TPP1, LRP2BP, SLC16A9, SPTAN1, ELL, CBX3P2, YEATS2, CRELD2, GIMAP2, DNPH1, LOC374443, FLYWCH1, NCOR2, TYRO3P, LOC574538, KICS2, HABP4,
HAX1, SCGB1C1, C4orf33, NDUFA7, ZNHIT2, CEP128, TMEM140, LOC100505932, CLEC4G, FMC1, INTS5, SWT1, MPND, SLC9B1, TMCO4, P2RX6, TTLL11, ADA2, CYP4A11, HS1BP3, FZR1, QDPR, PRXL2C, PPP3CA-DT, STARD6,
MED18, TCAIM, FAM114A2, IRF4, IL21R, IKBKE, ERCC4, ZNF296, DDB1, ENDOV, RAD50, CD320, IFNA16, COPE, PSMG4, FAM24A, SELPLG, BAP1, MYBPC2, SLC1A4, TIFA, TRAFD1, NANOS2, S1PR1, CYREN,
MAML2, FGL2, FAM50B, C3orf38, DCPS, C5AR1, WDR24, FBXL17, OR10A3, ASIC3, CTAGE11P, AGPAT4-IT1, NAA80, UBXN6, IMP3, STON2, YIF1A, TMEM219, FAM133A, HIPK3, MARCHF9, H1-2, OSM, TRIM61, UFSP1,
PRDM1, COMMD10, RNF10, MOB3C, TAPBPL, TNFRSF13B, RNF7, SH2D1A, DAPP1, VARS1, LOC100506274, AQP4-AS1, ATG101, ARHGAP4, SLC9A6, GDF9, LOC148413, APTX, IL15RA, MARCHF8, ZKSCAN2, SLC25A34, MAP4K1, COPG2, NLRC4,
TAS2R41, WDR83OS, VASH2, SCGB1D1, KLF15, VCPIP1, NKAIN2, LRRK1, SPTY2D1, PBXIP1, WDR72, ISCU, ARPP19, GNAT2, NCDN, DHFR2, TMEM60, LOC90784, SCO2, DEF6, ALG2, JAK2, GRB2, METTL27, UPK3A,
LRFN3, PYGM, FCHSD1, C3orf62, MVD, DCXR, MSRB1, ZNF394, WIPI1, TATDN2, DNAJC17, MRPS18A, DOK2, SACS-AS1, MAN1A1, FDXACB1, TSC22D4, TAAR2, CALCRL, BATF3, LHX5, CFAP65, TRHR, DKFZp451B082, GMIP,
CNGB1, IFI30, DCUN1D1, ERCC6L2-AS1, HEXA, SHCBP1L, ANP32D, TMEM63C, ARRDC1-AS1, SLC6A13, CYTIP, EPSTI1, ABCD2, PRMT2IP, DNAH7, H2BC17, PLXNC1, PDZD8, TRAV12-3, SLC41A3, CLK3, EHD4, CAPZA3, HGF, CASTOR1,
LOC100505666, CLEC3B, HBBP1, LOC151760, CDON, UNC119, FBXW5, RELA, NCAPH2, LOC100507600, CLIC1, GLUD2, ZEB1-AS1, SHFL, TXNDC11, DNAH12, HCG26, GLP2R, IDO2, AMIGO3, WDR18, REST, LRSAM1, AFTPH, IFT27,
TMCC3, AMDHD2, WFS1, IQCH, ZBTB7B, MAN2A1, KRTCAP2, HLA-F, ZBTB21, LRRC4C, TULP4, HDAC8, S100G, TEDDM1, CTSZ, DNAJB13, LOC728613, ATRAID, ORMDL2, MTERF4, SFT2D2, GALM, PPM1M, MIR4500HG, FITM2,
LOC171391, GTSE1-DT, PARN, THG1L, CTBP1, FYTTD1, CCDC39, LOC100630918, IL6R, RGL1, C1orf122, PIGV, KIAA1217, SDE2, DNM1P46, CARNS1, FBRS, GPRIN1, FLJ13224, PRDM15, CLYBL, LCP2, DHRS7, SLN, NAA60,
CX3CR1, IFIT3, APOBEC3A, HECW1-IT1, TRPC5, DHX8, CC2D1B, FAM219B

Low expression (479):
ARHGAP17, DEK, UNC119B, CA6, SLC19A4P, CRABP1, RNASE2, TBX4, HOXB1, PIAS2, SFRP5, KIRREL3, PIGL, COLEC11, GTF2IRD1, SLC25A4, DGKQ, MIR3936HG, NCR1, ZFHX3, CCNC, MTCL2, ABR, WASF1, UBE2D1,
FNDC4, CROCCP3, FER1L4, CACNA1S, RIPOR1, SEPTIN8, OBP2A, LEMD3, KIR2DL3, IVNS1ABP, MADCAM1, RPE, TSEN34, GNAO1-AS1, IWS1, CAND1, MBOAT2, NCKAP5L, C6orf15, LOC643923, HAPLN2, DGCR11, IRS4, NT5C3B, LKAAEAR1,
KRT81, HTR3A, PLEKHF1, CHD3, HAS1, IGLV1-40, USP54, IPMK, GUCA2A, NAE1, MMADHC, USH1G, NUB1, HACD3, TNS2, MBOAT7, DLL4, ALOX12P2, IL20, SYNPO, TRPV5, CCL26, ZNF552, PLXNB1, CTNNAL1,
SLITRK2, TNFRSF13C, PRMT8, WNT8B, IPO7, UCMA, HIVEP2, TMEM72-AS1, TMEM266, SLC11A2, PDE6A, PDIA3, LINC00589, EMC10, BCAM, PDLIM1, APOA1, KIAA0753, LRP11, ZNF283, ARPIN, LGI3, CD99, RAB12, MORF4L2,
KCMF1, SERPIND1, NAXD, BMPR1A, LGALS13, PRRX2, MPRIP, INSM2, BIRC7, MTR, PXDC1, RTL5, SEZ6L, LOC100506548, TSC22D1, ADAM33, STK39, NUCKS1, STAU1, DYNC1LI2, SUMO1, ITGAX, ARHGAP20, PGM3, PVR,
SIX4, JADE3, SYCE1L, SPA17, ZBTB47, PDLIM2, AP3B2, EPHB4, CEACAM4, CFAP20, KCNN1, SVIL, RUFY3, RXRA, SLC5A3, ZNF706, AHI1, FANCC, OBSL1, NUDCD1, ZC3H13, NME4, BCLAF1, MOB1B, TBC1D24,
LOC401317, DNMT3B, CST9, TEX55, MRPS6, ZFYVE9, ANKS6, LURAP1, PTK2, WNT2B, RACGAP1, TULP3, ST8SIA3, GAL3ST4, LGI1, GDNF, HNRNPH3, MARCKSL1, ORC6, ZNF74, KIFBP, DYRK3, HMGXB4, ENDOG, NUP54,
SCCPDH, OLA1, FRMPD4, ADGRA3, SPIN1, ZNF286A, PRSS30P, ANLN, SH2D5, LOC285423, UGDH, EXTL1, TSGA10IP, SAP130, PLEKHG3, LOC100506351, ADGRL1, RABGEF1, CNIH4, GCAT, NMT2, RIIAD1, LOC284294, CCDC149, CDK20,
GNB3, RDH13, ZNF503-AS1, CST3, SELENON, A2M, HDAC11, GPSM1, ARHGEF17, RASL12, MXRA8, IL17C, DCN, IGHV4-34, STXBP4, ZNF358, BOC, OSBPL10, CSE1L, FOLR3, PRAMEF11, CHST10, GSX1, MAMDC4, LOC149373,
SMAGP, ARHGAP22, WEE1, LOC100130264, DNMBP, XPO1, TMEM74B, ICOS, PA2G4, CCDC102A, APOC1P1, MVB12B, COTL1, MUC2, PIK3CD-AS1, VPS26A, ID1, ADRA2C, SSH3, CLEC12A, TNKS, STAC2, ENO2, SNRPD3, NR2F6,
KCNG2, CDC42EP4, GPR62, DDAH1, MRAP2, CCR4, CARMN, UTP4, GPR153, ZCCHC2, PFKP, GABARAPL1, MTURN, TMEM237, SPATA31H1, PLCG1, CACNB1, RAC1, ZNF629, RASD1, ORAI2, HDAC2, MYH4, FAM131A, SDC1,
LOC645321, TRA2A, CSN2, ZNF697, CTSL, LHFPL2, USH1C, IGFBP5, BAIAP2, RUSC1, SMCR5, ANKRD2, GABRP, YAE1, LOC100631378, BOLA3-DT, TGIF1, ADCY4, RSPH14, ADGRB2, FSCN1, SEC63, LPAR3, SDR9C7, NKX2-1-AS1,
BRD3, FAAH, SNX9, OAS3, KLF10, TRIM17, OR3A2, PCDHB11, KDM5B, VPS35, SLC6A16, H1-7, IFNA21, RPGRIP1L, SRGAP1, RRAS2, AMOTL1, DIRC3, MIER2, NAPSB, ZNF497, LOC285819, HSPB3, TUBA1A, OR6A2,
ABCA2, PSMD7, ASH1L, AMMECR1L, LRRC10B, SPRTN, ARMCX5, ENAH, ZNF81, CAMKK1, NAT2, HSDL2, LCA5L, NECTIN2, BARHL1, SLC52A3, SWAP70, SMG7-AS1, LCAT, ZNF496, NTSR2, TEX35, CER1, LRMDA, TMEM150A,
DHRS11, MMP14, MRI1, KRT72, PPP1R13L, KIF13A, DNAI1, NCKAP1, VCL, ITGA10, SH3D19, SACK1D, NAP1L1, CHRNA9, RHBG, BCL7A, SNORA71B, PCNT, RIN2, ANO5, PELP1, HOXA2, PAQR5, IL1RAPL1, DYSF,
PSCA, SPIDR, FN3KRP, CNTFR, REV1, CNTN6, SDC3, ARHGEF37, DNAJC25, CACNB3, SESTD1, EFHC1, ARHGEF11, PKD1L2, EHBP1, ABCG8, TRPM4, ARHGEF26, SF3B3, CALM2, KRTAP4-8, NUP93, LOC727944, TTC39B, EIF2S2,
RUNX2, OR6W1P, VSIG10, OR1D2, SEMA4C, TNNT2, CTSG, TRIM15, TAAR8, ZNF479, MSANTD3, PADI3, TMEM51, ODAPH, ALS2, DPY19L4, PLEKHA5, CSRP2, PRKCA, EMILIN1, MTFR1, TBC1D22B, LCN1, KLHL10, MORC4,
GID4, ZNF618, DUSP26, AFDN-DT, BDKRB2, OR1A1, TTC19, KIAA1191, CASKIN2, CFAP119, LOC100506679, RUSC2, PKN3, LSMEM2, EFNB3, CAMTA1, FZD2, SSX2IP, LOC100506122, SNTG1, APP, HOXA13, TARDBP, FANCD2OS, JAM2,
KIAA1671, USP27X, SPRY2, RTL9, RHBDF1, DOK4, WNT7B, UBE2L3, IGSF5, DMTN, MORF4L1, ANKRD53, CLPS, FGD1, PSME3IP1, SLC7A13, GFOD2, PTPRCAP, OCA2, TAS2R1, CPNE2, RAB17, ARRDC4, EDDM3B, CTBP2,
ETS2, FAM124A, DEPDC1, CCL19

Set: PCM6
A immortal human blood cell line cell that has the characteristics: Human myeloma cell. (Cell Line Ontology, CLO_0051009)
